Disease: Charcot-Marie-Tooth disease type 1A
Species: Xenopus tropicalis
Database: Alliance of Genome Resources disease annotations
Description: A Charcot-Marie-Tooth disease type 1 that has material basis in duplication of, or mutation in, the gene encoding peripheral myelin protein-22 (PMP22).
Identifier: DOID:0110148
Synonyms: Charcot-Marie-Tooth disease, autosomal dominant, with focally folded myelin sheaths, type 1A; Charcot-Marie-Tooth disease, demyelinating, type 1A; Charcot-Marie-Tooth disease, type 1A, with focally folded myelin sheaths; Charcot Marie Tooth disease, type IA; Charcot Marie Tooth neuropathy, type 1A; CMT1A
Parent terms: is a Charcot-Marie-Tooth disease type 1; is a autosomal dominant disease
Evidence codes: IEA electronic annotation

Associated genes (1):
- pmp22 (peripheral myelin protein 22): implicated via orthology, IEA based on PMP22 (Hsa), Pmp22 (Mmu)
